Compound: TALBUTAL
Species: Homo sapiens
Database: DGIdb

Targets (20):
- CHRNA4 (cholinergic receptor nicotinic alpha 4 subunit): TEND, TdgClinicalTrial
- CHRNA7 (cholinergic receptor nicotinic alpha 7 subunit): TEND, TdgClinicalTrial
- GABRA1 (gamma-aminobutyric acid type A receptor subunit alpha1): positive modulator; ChEMBL, TEND, TdgClinicalTrial
- GABRA2 (gamma-aminobutyric acid type A receptor subunit alpha2): positive modulator; ChEMBL, TEND, TdgClinicalTrial
- GABRA3 (gamma-aminobutyric acid type A receptor subunit alpha3): positive modulator; ChEMBL, TEND, TdgClinicalTrial
- GABRA4 (gamma-aminobutyric acid type A receptor subunit alpha4): positive modulator; ChEMBL, TEND, TdgClinicalTrial
- GABRA5 (gamma-aminobutyric acid type A receptor subunit alpha5): positive modulator; ChEMBL, TEND, TdgClinicalTrial
- GABRA6 (gamma-aminobutyric acid type A receptor subunit alpha6): positive modulator; ChEMBL, TEND, TdgClinicalTrial
- GABRB1 (gamma-aminobutyric acid type A receptor subunit beta1): positive modulator; ChEMBL
- GABRB2 (gamma-aminobutyric acid type A receptor subunit beta2): positive modulator; ChEMBL
- GABRB3 (gamma-aminobutyric acid type A receptor subunit beta3): positive modulator; ChEMBL
- GABRD (gamma-aminobutyric acid type A receptor subunit delta): positive modulator; ChEMBL
- GABRE (gamma-aminobutyric acid type A receptor subunit epsilon): positive modulator; ChEMBL
- GABRG1 (gamma-aminobutyric acid type A receptor subunit gamma1): positive modulator; ChEMBL
- GABRG2 (gamma-aminobutyric acid type A receptor subunit gamma2): positive modulator; ChEMBL
- GABRG3 (gamma-aminobutyric acid type A receptor subunit gamma3): positive modulator; ChEMBL, TTD
- GABRP (gamma-aminobutyric acid type A receptor subunit pi): positive modulator; ChEMBL
- GABRQ (gamma-aminobutyric acid type A receptor subunit theta): positive modulator; ChEMBL
- GRIA2 (glutamate ionotropic receptor AMPA type subunit 2): TEND, TdgClinicalTrial
- GRIK2 (glutamate ionotropic receptor kainate type subunit 2): TEND, TdgClinicalTrial
